# carnitine O-acyltransferase activity (GO:0016406)

Organism: Caenorhabditis elegans
Source: WormEnrichr library Coexpression Predicted GO Molecular Function 2018
Set type: genes predicted for the term from their co-expression with genes already linked to it

Genes (139):
- abhd-3.1 (AB hydrolase-1 domain-containing protein)
- acdh-10 (putative medium-chain specific acyl-CoA dehydrogenase 10, mitochondrial)
- acdh-7 (Medium-chain specific acyl-CoA dehydrogenase, mitochondrial)
- acl-12 (Putative 1-acyl-sn-glycerol-3-phosphate acyltransferase acl-12)
- acox-1.1 (Acyl-coenzyme A oxidase acox-1.1)
- acox-1.6 (Acyl-coenzyme A oxidase)
- acox-3 (Acyl-coenzyme A oxidase acox-3)
- ads-1 (Alkyldihydroxyacetonephosphate synthase)
- alh-3 (10-formyltetrahydrofolate dehydrogenase)
- alh-4 (Aldehyde dehydrogenase)
- alh-5 (Aldehyde dehydrogenase)
- apy-1 (Apyrase apy-1)
- atgp-1 (Aamy domain-containing protein;alpha-glucosidase)
- azin-1 (AntiZyme INhibitor;Antizyme inhibitor 1;BRCA1)
- B0303.11 (Solute carrier family 12 protein B0303.11)
- B0395.3 (Choline/carnitine acyltransferase domain-containing protein)
- bar-1 (Beta-catenin/armadillo-related protein 1)
- best-14 (Bestrophin homolog 14)
- C14B9.2 (putative protein disulfide-isomerase A4)
- C38H2.2 (Glycoprotein-N-acetylgalactosamine 3-beta-galactosyltransferase 1)
- camt-1 (Calmodulin-binding transcription activator homolog 1)
- catp-1 (Cation-transporting P-type ATPase N-terminal domain-containing protein)
- cdf-2 (Cation efflux protein cytoplasmic domain-containing protein)
- ceeh-1 (Epoxide hydrolase 1)
- ceeh-2 (Epoxide hydrolase 2)
- cest-12 (Carboxylesterase type B domain-containing protein)
- cest-24 (Carboxylic ester hydrolase)
- cest-26 (Carboxylic ester hydrolase)
- clp-4 (Calpain clp-4)
- cpna-1 (Copine family protein 1)
- cpt-1 (carnitine O-palmitoyltransferase)
- cpt-2 (Calponin-homology (CH) domain-containing protein;Choline/carnitine acyltransferase domain-containing protein)
- cpt-4 (Choline/carnitine acyltransferase domain-containing protein)
- cpt-5 (Choline/carnitine acyltransferase domain-containing protein)
- cst-2 (Serine/threonine-protein kinase cst-1)
- ctl-1 (Catalase-2)
- ctl-2 (Peroxisomal catalase 1)
- ctsa-1.1 (Serine carboxypeptidase ctsa-1.1)
- cyp-33C7 (CYtochrome P450 family)
- cyp-34A5 (CYtochrome P450 family)
- cyp-34A9 (CYtochrome P450 family)
- D2021.4 (Acyl-CoA thioesterase-like C-terminal domain-containing protein;HotDog ACOT-type domain-containing protein)
- D2030.2 (ATP-dependent Clp protease ATP-binding subunit clpX-like, mitochondrial)
- D2063.1 (alcohol dehydrogenase)
- dach-1 (CYtochrome P450 family)
- daf-22 (Non-specific lipid-transfer protein-like 2)
- daf-8 (Smad protein daf-8)
- dapk-1 (Death-associated protein kinase dapk-1;non-specific serine/threonine protein kinase)
- dcar-1 (G-protein coupled receptors family 1 profile domain-containing protein)
- dhrs-4 (Dehydrogenase/reductase SDR family member 4)
- dnj-7 (J domain-containing protein)
- eat-17 (Rab GTPase-activating protein eat-17)
- ech-8 (Enoyl-CoA Hydratase)
- eef-1A.2 (Elongation factor 1-alpha)
- egl-15 (Myoblast growth factor receptor egl-15;receptor protein-tyrosine kinase)
- egl-44 (TEA domain-containing protein;Transcription enhancer factor-like protein egl-44)
- eps-8 (SAM domain-containing protein;SH3 domain-containing protein)
- F13D11.4 (NAD-dependent epimerase/dehydratase domain-containing protein)
- F25E2.3 (Acyl-CoA thioesterase II)
- F40B5.2 (Putative metallophosphoesterase F40B5.2)
- F47E1.2 (Solute carrier organic anion transporter family member)
- F54D1.6 (uncharacterized protein)
- fat-2 (Delta(12) fatty acid desaturase fat-2;Fatty acid desaturase)
- fat-5 (Delta(9)-fatty-acid desaturase fat-5)
- fat-6 (Delta(9)-fatty-acid desaturase fat-6)
- fshr-1 (G-protein coupled receptors family 1 profile domain-containing protein)
- gba-1 (Putative glucosylceramidase 1)
- gck-4 (Protein kinase domain-containing protein)
- gcp-2.1 (Glutamate carboxypeptidase 2 homolog)
- gid-2 (RING-Gid-type domain-containing protein)
- gob-1 (Trehalose-phosphatase)
- gon-2 (LSDAT_euk domain-containing protein;Transient receptor potential channel)
- gpdh-2 (Glycerol-3-phosphate dehydrogenase;putative glycerol-3-phosphate dehydrogenase 2)
- haf-7 (HAlF transporter (PGP related))
- hif-1 (Hypoxia-inducible factor 1;PAS domain-containing protein)
- hmit-1.3 (Proton myo-inositol cotransporter hmit-1.3)
- hpd-1 (4-hydroxyphenylpyruvate dioxygenase)
- inx-16 (Innexin-16)
- ipla-2 (Intracellular phospholipase A2)
- jun-1 (BZIP domain-containing protein;Transcription factor jun-1)
- K05B2.4 (Acyl-coenzyme A thioesterase 1-like)
- K07E3.4 (formate--tetrahydrofolate ligase)
- kcc-2 (K+/Cl-Cotransporter)
- klp-4 (Kinesin motor domain-containing protein)
- kpc-1 (Furin-like protease kpc-1)
- lgmn-1 (legumain)
- lin-17 (Frizzled-4)
- maoc-1 (MaoC-like domain-containing protein)
- mbl-1 (Muscleblind-like protein)
- mdh-1 (Malate dehydrogenase, cytoplasmic)
- mecr-2 (Enoyl-)
- mop-25.1 (Mo25 family protein)
- mrp-1 (ABC-type glutathione-S-conjugate transporter)
- nep-2 (Neprilysin-2)
- nhx-4 (Sodium/hydrogen exchanger)
- par-1 (Serine/threonine-protein kinase par-1)
- pbo-4 (Na(+)/H(+) exchanger protein 7)
- pck-2 (Phosphoenolpyruvate carboxykinase)
- pept-3 (Peptide transporter 3)
- pgp-3 (Multidrug resistance protein pgp-3)
- prk-2 (Serine/threonine-protein kinase prk-2)
- prx-5 (TPR_REGION domain-containing protein)
- prx-6 (Peroxisomal ATPase PEX1)
- ptc-3 (Protein patched homolog 3)
- R08F11.1 (Glycosyl-hydrolase family 116 catalytic region domain-containing protein;Non-lysosomal glucosylceramidase)
- R11F4.1 (putative glycerol kinase)
- rga-9 (Rho-GAP domain-containing protein)
- sek-4 (mitogen-activated protein kinase kinase)
- siah-1 (E3 ubiquitin-protein ligase siah-1)
- sma-10 (Leucine-rich repeats and immunoglobulin-like domains protein sma-10)
- sma-9 (Transcription factor sma-9)
- spl-3 (sphinganine-1-phosphate aldolase)
- sulp-2 (STAS domain-containing protein)
- sulp-8 (STAS domain-containing protein)
- swt-1 (Sugar transporter SWEET1)
- T04B8.5 (Solute carrier family 12 member 9)
- T20B3.1 (Choline/carnitine acyltransferase domain-containing protein)
- tbc-14 (TBC1 domain family member 15)
- tdo-2 (Tryptophan 2,3-dioxygenase)
- tps-1 (Alpha,alpha-trehalose-phosphate synthase)
- tps-2 (Alpha,alpha-trehalose-phosphate synthase;Trehalose-6-phosphate phosphatase C-terminal domain-containing protein)
- tub-2 (Tubby C-terminal domain-containing protein)
- ugt-14 (glucuronosyltransferase)
- ugt-33 (glucuronosyltransferase)
- ugt-41 (glucuronosyltransferase)
- ugt-5 (Glucuronosyltransferase;UDP-glucuronosyltransferase)
- ugt-51 (glucuronosyltransferase)
- unc-116 (Kinesin heavy chain)
- unc-51 (Serine/threonine-protein kinase unc-51)
- unc-53 (Adapter protein unc-53;Calponin-homology (CH) domain-containing protein)
- ver-3 (Tyrosine-protein kinase receptor ver-3)
- vglu-2 (Major facilitator superfamily (MFS) profile domain-containing protein)
- vhp-1 (Tyrosine-protein phosphatase vhp-1;protein-tyrosine-phosphatase)
- Y32F6B.1 (Solute carrier organic anion transporter family member)
- Y47G6A.5 (Tyrosine-protein kinase)
- Y87G2A.2 (Acyl-coenzyme A thioesterase 8)
- yap-1 (Yes-associated protein homolog 1)
- zipt-2.1 (Zinc transporter ZIP3)
- ZK550.6 (putative phytanoyl-CoA dioxygenase)
